Gene list: meprin
Species: Homo sapiens
Database: Harmonizome dataset GeneRIF Biological Term Annotations
Set type: biological term
Association: gene-biological term associations from literature-supported statements describing functions of genes
Measurement: association by literature curation

Genes (12):
- AHSG (alpha 2-HS glycoprotein)
- APP (amyloid beta precursor protein)
- CST3 (cystatin C)
- EGFR (epidermal growth factor receptor)
- ELAVL1 (ELAV like RNA binding protein 1)
- IL6 (interleukin 6)
- MDGA1 (MAM domain containing glycosylphosphatidylinositol anchor 1)
- MEP1A (meprin A subunit alpha)
- MEP1B (meprin A subunit beta)
- NPPB (natriuretic peptide B)
- SCNN1G (sodium channel epithelial 1 subunit gamma)
- ZFP36 (ZFP36 zinc finger CCCH-type)
